STRADA (STE20 related adaptor alpha)
Homo sapiens, KEA3, STRING.bind library

Content: physical partners from STRING

Interacting proteins (23):
- CAB39 (calcium binding protein 39)
- CAB39L (calcium binding protein 39 like)
- HUNK (hormonally up-regulated Neu-associated kinase)
- MELK (maternal embryonic leucine zipper kinase)
- NIM1K (NIM1 serine/threonine protein kinase)
- PASK (PAS domain containing serine/threonine kinase)
- PIM1 (Pim-1 proto-oncogene, serine/threonine kinase)
- PIM2 (Pim-2 proto-oncogene, serine/threonine kinase)
- PIM3 (Pim-3 proto-oncogene, serine/threonine kinase)
- PRKAA1 (protein kinase AMP-activated catalytic subunit alpha 1)
- PRKAA2 (protein kinase AMP-activated catalytic subunit alpha 2)
- STK11 (serine/threonine kinase 11)
- STK25 (serine/threonine kinase 25)
- STK40 (serine/threonine kinase 40)
- STRADB (STE20 related adaptor beta)
- TRIB1 (tribbles pseudokinase 1)
- TRIB2 (tribbles pseudokinase 2)
- TRIB3 (tribbles pseudokinase 3)
- TSSK1B (testis specific serine kinase 1B)
- TSSK2 (testis specific serine kinase 2)
- TSSK3 (testis specific serine kinase 3)
- TSSK4 (testis specific serine kinase 4)
- TSSK6 (testis specific serine kinase 6)
